Organism: Aspergillus nidulans FGSC A4
Source: Gene Ontology annotations
Aspect: molecular function
Evidence codes: IBA biological aspect of ancestor

Genes annotated directly (1):
- ANIA_04161 (SOS response-associated peptidase): enables, IBA

GO term: protein-DNA covalent cross-linking activity
Catalysis of the cross-link between a protein and a DNA abasic site, forming a thiazolidine linkage between a DNA ring-opened abasic site and the alpha-amino and sulfhydryl substituents of cysteine residue of the protein.
Identifier: GO:0160129
Parent terms: is a lyase activity
